Organism: Macaca mulatta
Source: Gene Ontology annotations
Aspect: molecular function
Evidence codes: IEA electronic annotation

Genes annotated directly (1):
- TPK1 (thiamin pyrophosphokinase 1): enables, IEA

GO term: UTP thiamine diphosphokinase activity
Catalysis of the reaction: UTP + thiamine = UMP + thiamine diphosphate.
Identifier: GO:0141200
Parent terms: is a diphosphotransferase activity
